Cancer stem cell, Intestine, Colon Cancer
Homo sapiens, CellMarker 2.0

Papers: miR-4711-5p regulates cancer stemness and cell cycle progression via KLF5, MDM2 and TFDP1 in colon cancer cells. British journal of cancer 2020 (PMID 32066912) | Additionally, western blotting analysis revealed that overexpression of ATP13A2 increased the levels of CSC markers including SOX2 and OCT4, while knockdown of ATP13A2 reduced the levels of these markers (Fig. 3d). Cell & bioscience 2020 (PMID 33308286)
Tissue: Intestine
Condition: Colon Cancer

Marker genes (3):
- KLF5 (KLF transcription factor 5): review (PMID 32066912)
- POU5F1 (POU class 5 homeobox 1): reported as OCT4; experiment (PMID 33308286)
- SOX2 (SRY-box transcription factor 2): experiment (PMID 33308286)
